# immunodeficiency 53

Organism: Xenopus laevis
Source: Alliance of Genome Resources disease annotations
Evidence codes: IEA electronic annotation

A combined T cell and B cell immunodeficiency characterized by recurrent upper and lower respiratory infections, increase in the CD4+ T cell to CD8+ T cell ratio, impaired T-cell proliferative responses to multiple antigens, and impaired ability to produce specific immunoglobulins that has material basis in homozygous or compound heterozygous mutation in the RELB gene on chromosome 19q13.32.

Associated genes (2):
- relb.L (v-rel avian reticuloendotheliosis viral oncogene homolog B L homeolog): implicated via orthology, IEA based on RELB (Hsa)
- relb.S (v-rel avian reticuloendotheliosis viral oncogene homolog B S homeolog): implicated via orthology, IEA based on RELB (Hsa)

Identifier: DOID:0111992
Synonyms: IMD53
Parent terms: is a autosomal recessive disease; is a combined T cell and B cell immunodeficiency
